RNA-binding protein: ALKBH1 (alkB homolog 1, histone H2A dioxygenase)
Organism: Homo sapiens
Source: ENCORI (starBase) RBP targets from CLIP-seq

Bound RNAs (1510):
DALRD3, UPF3B, REDIC1, ZNF512B, KIF2A, ALDH18A1, PTPRB, ITGA6, AC015813.2, ADGRV1, STMN1, FBXO21, NR1D2, DNAJC1, HLCS, RPL3, PPM1E, NRF1, CLVS1, STXBP1, EP400, AL031777.2, NUP133, USP4, RPS16,
PARP1, DFFA, GSTO1, ASTN1, PTMA, CCDC93, SYT14, AC009163.5, RPLP2, SYT9, SRD5A1, KMT2D, SMG6, LRP4, SPCS3, ATP5MK, ZMYND8, DHX30, NSD1, PPP3CA, ASCC2, ACAD10, OXNAD1, ELF1, CALML4,
TARBP1, PTER, WDR70, GPX8, DPF2, YWHAH, KCND2, RAB3IP, COMMD5, GRM5, RPS8, PABPC4, PAX2, FBXW7, KHDRBS1, DDX21, PAICS, SLC31A1, HAUS6, NUP85, WLS, SKP1, FBN1, ADSL, MGAT3,
MYEF2, VAV3, IGSF21, MECP2, TTC28, RBM20, RAPGEF1, TMEM50B, POLD2, PDGFC, CCDC47, H4C5, BRI3BP, RABGGTB, BCAS3, HCFC1, UBQLN2, SLC9A5, BORCS8, DUS4L, L3HYPDH, TMEM181, ZXDC, ZNF512, ZC3H11A,
ACSBG2, YBX3, CLDND1, PHACTR1, UPF2, RPS3, FBXL18, CREB5, SNX14, DLG2, AL441992.2, GNAZ, ARMH4, TSPAN17, MED23, ACBD6, SF1, GRAMD1A, AGO3, PREPL, NEK9, SLC25A16, XRCC6, PDXP, MON2,
MED13L, ACTR1A, ST7L, LDHA, CASP3, LCLAT1, HSPA8, PRPF8, HNRNPDL, MEN1, RBFOX1, MAU2, H3C1, BLM, ASPNAT, CCNJ, ACAD11, CRAMP1, GREB1, CENPU, CA5B, MFN1, TLN1, CIP2A, RABGAP1,
RPL7A, PPP4R3B, MAP3K4, RBMX, ADCY5, NFATC2IP, YBX1, AKTIP, NSRP1, RNPS1, MARK3, FTL, AC008581.2, H2AC7, CDC42BPB, ZNF711, TXLNA, BMP8A, EXOSC2, ANKIB1, ERCC1, TRIO, PUF60, NEDD4L, SENP1,
ZCCHC14, RNF10, SRRM1, STRADA, PRKRA, NCAM1, ISOC1, AC107871.1, HOXB4, TTC9C, PNPT1, HOXB9, TROAP, CCNA2, SMC4, NUDT16, RBM27, TBC1D13, RANBP10, PPARGC1B, FHIT, NDE1, ANKS1B, ZNF283, PAFAH1B1,
ARHGDIA, CHSY3, ATP5MF, UHRF2, LRP5, ITGB3BP, EIF3A, MXRA7, LAMB1, OPHN1, TASOR2, SFPQ, EDF1, RAB1B, HNRNPA1, TMEM219, RPL23, LBR, PRELID2, CLMN, CCDC25, IREB2, AL365232.1, AL163195.3, EEA1,
PIK3C3, CLU, DENND1B, AGBL5, FASTKD4, TAF1D, MICALL1, SCAND3, RANBP17, SNU13, ZNF282, TLE3, HDAC4, ZBTB39, PLAGL2, AC025263.2, POLA1, TRMT11, TMEM259, RRAGD, OLA1, ZNF383, ENTREP1, HIP1R, NCOR1,
BABAM2, AC010325.1, AL035461.3, PTPRE, RAB35, DOP1B, RANBP6, IQSEC1, RPS4X, TBCC, RPL8, CDKAL1, SLC22A16, TBC1D14, GNG5, MLH3, FBXL4, EIF4H, RPL37, TMEM39B, RNF4, ARID4B, NEU3, ZNF544, MEGF9,
AP001273.2, GCNT1, ACSL1, HS2ST1, PSAT1, ZFHX4, RCCD1, GLS, KIAA0825, PRKCA, FKBP3, NDUFB10, KLHL13, IPO9, TBPL1, ETNK1, ZHX3, SLC4A10, ATAD1, ARID1B, CANX, VPS51, RAP2C, AC006030.1, GGA2,
RETREG1, PSPH, LGR4, ZNF608, SPACA6, AL022238.3, RPL23A, ESYT2, ATP5MF-PTCD1, ANKHD1, BCL2L1, EIF4G2, RRM2, ATRX, DIAPH3, GAS6, WDR76, EIF5, PSPC1, CRACD, ARID3A, ADAT2, UBIAD1, KHDC1, UBE2R2,
MED12L, UBE2D3, ICMT, ANKRD30BL, SUGT1, CHD6, KRT18, RPL37A, MAP1B, DIP2C, IVD, PRDM2, ACIN1, RPLP1, EIF4A2, TBL1X, ZNF345, PICK1, SYNJ1, NCR3LG1, IRF2BP2, CCNT1, ADAMTS20, DUS4L-BCAP29, RPL28,
AC006064.6, TSEN2, DIP2A, CEACAM19, AC091959.1, PLD3, ZNF462, MTMR3, MORF4L1, PRP4K, DGKD, FBXO25, H1-2, RPS29, ATF5, RPL6, VAC14, GOLPH3, HIKESHI, ZNF208, LEF1, TRIM44, BLOC1S5-TXNDC5, TES, FBXL16,
SZRD1, PLCB1, ARL6IP6, FXR1, SLC27A2, USP22, LMX1B, MAGED1, ARID2, LUC7L2, RPL31, FRMD5, PCBP2, ILF3, GAPVD1, DCPH1, ZBTB42, DHFR, RFLNA, CYSTM1, JARID2, PCNT, ACTG1, CEP55, SBF2,
NFAT5, SEC23IP, H3-3B, SCRN1, RCL1, RPRD2, MAEA, CDC42EP3, NUP210, PRPF19, SMARCC1, JAK3, PDCD7, CHD3, ELMOD3, PRMT9, IST1, ZNF32, COMMD3-BMI1, ZC3H12D, RNFT1, MNX1, KIFC3, ARF3, KIF1B,
PCMT1, PNISR, AL589666.1, CLIC4, RNF11, KIAA0232, MTRNR2L1, COMT, SMOC1, ADAM20, TET1, EIPR1, LSM14A, NFKB1, PPP4R1, DLGAP2, KAZN, OS9, RPS21, ITPR2, FMO4, FTH1, AP002990.1, RNF220, PARP6,
ACSF2, SPTAN1, KIF18A, YEATS2, TSR1, SLC39A6, ZFR, CADPS, EIF4G3, PDE4D, XPO1, ATP2B1, MLLT6, ZBTB20, NISCH, MACROD2, PEX13, HOOK3, LMBRD1, FBXO17, ATF4, ZNF536, SLC26A11, UBE2E3, TET3,
UNC119, ZNF714, AC005726.1, CSNK1D, STX7, UHRF1, LAPTM4B, CDKL5, CDHR3, POLR3C, IGSF3, FOXO3, MYBL2, ZNF695, UBXN2B, AC020915.4, MYH9, RBM14-RBM4, LAMA3, RPS5, FAM220A, MLST8, CAV3, IGF1R, ADK,
GNB1, SLC35E2B, DGCR8, TNRC6A, AC004687.2, ATAD3B, EIF3CL, SLC7A5, RANBP9, MAP4, SRSF3, MOK, PDE3B, NOP56, AC114982.2, SESN1, TOMM6, KIF21A, HDAC9, TMF1, RPL18A, PARD3, SGMS2, LPCAT1, TOMM20,
ROBO1, GIGYF2, OGFOD1, PTPN13, HERC1, MORN1, DYNC1H1, RPS2, ARL6IP4, PLEKHG4, NME4, AL139300.1, CNOT2, USP24, RACK1, PCCA, SFI1, RPS11, NEBL, ALG13, KCNQ5, SLC4A5, VMP1, MAP3K21, H4C14,
KDM4B, PHF21B, ARFGEF3, MRPL39, HASPIN, PDHX, INPP5D, PDS5B, LAMC1, STXBP2, TBC1D31, TMEM33, CASP8AP2, SHANK3, NELFB, RO60, ALKBH1, ZNF90, NBEA, DACH1, METTL9, HSP90B1, TCERG1, ZNF805, SLC12A2,
SMARCC2, MYCBP2, GOLGA4, HDAC3, RPS23, ZKSCAN1, TPX2, MLLT10, FMC1, KLHL22, DCP1A, POU4F2, MPI, PROSER1, PSME4, FBXW11, REPIN1, GRK3, C1GALT1C1L, ACTB, HNRNPK, PARVB, RPL18, MAFK, MLEC,
INTS13, EYA4, COL22A1, KCTD2, NUCKS1, XPC, BCAR1, ZFYVE16, CYP2R1, OSBPL1A, ASF1B, CHD9, ZNF337, NME1-NME2, PLK1, AUTS2, AK3, AL024498.2, LAMA5, CDK5RAP3, FDXACB1, SGPL1, MDN1, SMURF1, CAST,
GLMP, CFDP1, ASIC1, RIMKLB, RCC2, BORCS8-MEF2B, INO80E, KIF17, IPO7, TMEM161A, CCNK, XPO5, SRRM2, UBE3D, ZMAT2, PFKL, HNRNPD, ZBED6, MTRNR2L12, PROX1, NDFIP2, SETD7, MSC, ACVR2B, ALDH1L2,
C12orf57, RFC1, ASNS, SPON1, SESN3, TOP2A, PHTF1, TBC1D5, WAC, MAP3K14, PARD3B, PHACTR2, B4GALT5, CYFIP2, LRRC57, NADK, RSRC2, RPL5, CCSAP, SNX5, CEP85L, SLIT2, THOP1, SURF4, EIF4A1,
SLCO5A1, ATXN2L, SRSF9, ZNF264, NF2, ELK4, MACROH2A1, H3C2, COL4A3, PTCD3, UBE2E2, STIL, RASGEF1B, RAI1, EIF3K, PBRM1, CCT7, RBM22, PMF1, ATM, ATP13A3, FLNB, HDHD3, RNF14, RERE,
NUP155, PAG1, RPN1, WDR35, MOSMO, PI4KB, DAP3, KATNAL1, ARAP3, SH3PXD2B, ATXN1, CPEB1, RREB1, SNRPA1, SMPD4, CCDC91, SYT16, PMF1-BGLAP, AC018362.3, H4C3, PELI2, MYCBP, FAM216A, HK1, VWA8,
KIAA1671, SHTN1, BMI1, RSRC1, ZBTB37, AAK1, AC245033.1, SLC1A1, EPHA2, RNF43, COPG2, LMNB1, GCNT4, PTPN3, SLC35F2, CPA6, CPSF2, CEP295, IKZF4, HSPB1, SF3B3, MAP3K2, TSEN15, ANKRD26, CIT,
FAM95C, RAB5A, FBN2, SCAMP5, ATF7IP, MT-ND5, IFT172, CSNK2A2, FUS, INF2, PTPRG, SLC35F1, SERBP1, FASN, HIPK2, PHB2, GPD1L, CBX5, PIK3C2A, ARIH1, GTPBP4, TFCP2, VDAC1, RALGAPA1, PCDH7,
FOXQ1, LIN52, CACNB4, SET, AC135050.2, QTMAN, ENSA, PRPS1, INTS7, MBNL1, MTMR9, GUF1, GNL3, AC046185.1, LDLRAD3, ARB2A, RPAP3, RPS19, RCN1, DLL3, ZPR1, LRRC8D, DCAF6, MYSM1, ARID3B,
UNC5B, EXOSC10, TXNDC5, UQCRH, AC073610.1, DOP1A, TMEM65, SERF2, POM121L2, GAPDH, AC073896.1, KANSL2, EEF1G, CTSZ, PHIP, PGD, CDK19, HEXD, PRKCZ, H4C15, GBF1, HSPA9, GLRX, CEP192, ANKDD1A,
CEP164, MEX3C, DZIP1, GLMN, TENM4, IFT74, WDR43, ADA, PLXDC1, H3C4, MPV17L2, PDPK1, CADM4, MGAT5, PDCD6IP, RAB22A, PSIP1, CPD, YY1, TUB, SATB1, ERLIN2, H2AC18, UBB, MED27,
HNRNPC, POLE, UBE2E1, SNRPD2, CALCB, HNRNPU, RPL17-C18orf32, PFN1, CDC25A, WDR5, C1QBP, ENDOV, FCHO2, TRIM56, SLC25A15, CUL4A, SH3GLB1, PLCB4, PTPRN2, DDHD1, MAT2A, GTF2A1, RBM4, MDM4, Z83844.2,
RRP1B, PINX1, CELF1, FAM135A, H2AC19, GALNT18, LGALS8, EEF2, SLC25A21, SENP5, DOCK4, FBXO46, RBFOX2, BNIP2, LGALS3BP, BTAF1, ERICH1, RPL27A, H2AC6, CHD4, PSMA5, SIRT5, H4C2, SPTBN1, ERBB4,
RBM25, ATP5F1E, RUNX1, CACNA1H, ENAH, P4HB, AGAP3, SLFN11, KCTD19, ZFHX3, THBS3, ADARB1, POLDIP3, UTY, SEPTIN11, ANKHD1-EIF4EBP3, PRKDC, WIPI2, CCNT2, UBR4, RIPK4, TCF7L1, SART3, KPNA2, PCYT1A,
ACACB, BCL2L2-PABPN1, LRP2, ZNF10, UTP23, TSHZ2, H3C14, FLT1, MED4, XKR5, LRRC8B, LIMS1, RBSN, SIN3A, POLH, MTA2, LRP11, RPL4, PGBD5, EEF1A1, KREMEN1, ARHGAP35, MARCKS, SEC31A, CC2D1A,
GCLM, SETD5, AP3B1, GOLGA3, MAZ, STAG1, CAMK2G, EXO1, ZNF423, ARHGEF3, RALGAPB, PTBP3, POLR1A, CDC50A, ABLIM1, KLC1, PLCG2, ZNF765, ADD3, MCM7, KPNA6, RPA1, MORF4L2, ERH, SBF1,
SRPK2, SH3PXD2A, CNIH1, SORCS2, FRMD4B, PSMC3, SEMA7A, DLG4, FARP1, SFXN5, PLD2, PTCH2, C11orf58, HFM1, HELZ, DGKH, DHX34, AL355312.5, SGIP1, INSR, LUC7L3, PSMA4, ZNF823, RIC1, H4C11,
HMGN3, CCDC88C, TTC3, SYNE2, TARS1, SLC38A2, NEK6, ATXN7L3, C19orf12, CTTN, DCAF16, INPP4A, POLR2F, TAOK1, ACP6, HOMER2, HELB, PDE3A, IK, IRS4, LSM12, DPH7, SFMBT2, NDUFS7, TMEM132A,
COPS2, MGA, GMPS, DUSP14, NME2, UBAC2, CCDC200, HPS4, RAB3GAP2, PCSK6, SAMD14, SHF, ING5, ZMIZ2, HNRNPH1, HDGF, TOMM70, PRORP, CS, DCBLD2, H2AC11, NSUN2, PRRC2C, MCEE, CSMD1,
NOP58, GRAMD1B, CARMIL1, NTM, AOPEP, ZNF385A, PTP4A2, SCPEP1, ZNF234, NRCAM, DNAH14, S100A4, TRRAP, MCM3AP, AARS1, RPL14, NONO, PPDPF, LDHB, PPIA, BACH2, CKAP5, IKZF3, GNG7, MEF2B,
NSL1, RPL13A, ATP2A2, KCTD9, NIPBL, SELENOS, RPL39, ZNF696, ZNF678, PCBD2, JMJD1C, SLC25A43, NARS2, SLC37A3, ZNF627, CASP10, SOX2, RPL17, PI4KA, RPL10, LRRTM4, CTC1, UBA2, CAMKMT, EIF3L,
ADAMTSL3, CPVL, TFDP2, PSME1, SCN7A, ZNF770, OAT, EAF1, CPSF6, MRPL37, ACADM, NPEPPS, DKC1, ANKRD50, SLC4A7, NFE2L1, LIG1, FBRSL1, ZNF776, NBPF3, GALNT11, ARL10, ATAD2, CACUL1, KAT6A,
IGF2BP2, ATP5F1B, EDA, TXLNG, MYO7A, NOTCH2, HDAC2, TNKS, WARS1, BTG2, EIF5A, PANK1, H4C12, CERS2, ZNF8, HGSNAT, MTREX, RPL32, CBR4, ZNF670-ZNF695, WDR3, AKAP10, NEMP1, LARP4B, TECPR2,
CNOT1, ASPH, ASPM, ARHGEF4, CBLL1, ABL2, MTHFSD, MED10, AC001226.2, FSTL1, SAT1, AFF1, KLHDC4, RBM47, MTPN, AL031708.1, TMEM39A, SENP3-EIF4A1, RAB3D, SYCP2L, USP34, OOEP, CRLS1, STARD13, GRB10,
MTRNR2L8, SKIC3, DNMT3B, MICAL3, PLD1, PGAM5, MEIS1, ZNF775, MAP2K6, PCSK1N, NPM1, SCYL2, PDE10A, FMC1-LUC7L2, RYBP, RPS24, UNC50, NUCLEOLIN, SLC7A1, SLC6A15, KIF26A, FAM171A1, DDX17, AC008763.2, PRPF6,
AMFR, SUSD1, PON2, DDX5, H4C1, WDR44, CTBP2, XRRA1, H2BC5, CPNE4, ITPRIPL2, BAZ1A, MAGI1, ACADSB, PDE7B, RPL30, NOM1, SZT2, E2F3, EZH2, NRAS, CTDSP2, SUPT5H, NAA16, LYPD5,
SON, CSNK1G2, YWHAE, PKM, AKT3, DBF4B, CROCC, SAR1A, CDH4, YLPM1, ERC1, ZSCAN18, SMG1, CUX1, TRA2B, CAMSAP1, HELLS, HBS1L, PEMT, IGF2BP1, OVOL2, GRIN3B, GNAS, H1-4, TKT,
GALNT14, SERTAD2, GNAI3, PTPN1, NRDC, PIEZO1, GFPT1, AGO2, CSNK2A1, RHOT1, FRMPD4, MED17, BNIP3, DGUOK, NUP107, RAB11FIP5, SNX8, SLC6A8, PKP4, AC005702.1, CHTOP, ZNF609, RCOR3, SREK1, QNG1,
AGPAT3, DYNLL2, MINPP1, ZNF800, WDR47, LYPLA1, SLC47A1, MAP3K15, DTNA, LCOR, AC093423.3, ANKRD28, ZBTB7C, KHDRBS3, ANKRD36C, RC3H2, MARCHF6, CDC23, RPS12, SKI, GGNBP2, FLNA, DNMT1, UMAD1, AL049844.1,
ROBO2, CNOT11, TRIM25, SLC25A30, LYST, STUM, CTPS1, SUPT16H, H2BC11, DICER1, CTDSPL2, NXPE3, MEGF8, ARHGAP1, TCF4, PPIL4, ZNFX1, XRN2, PRKG1, EPRS1, TMEM123, RNF19A, GPHN, CENPH, RAP1GDS1,
TMTC2, TASOR, COL25A1, NAA50, KIF22, ATP5MC2, ECT2, EXOC1, GABRE, PHACTR4, EBF4, ACTN4, CERK, PABPN1, NUFIP2, MYH10, LMBR1L, PTCD1, H3C15, PLEKHA7, TMEM170A, AC010197.2, RPS17, NAP1L1, ING4,
LTBP4, CENPK, ADGRA2, MTCL2, SOX6, AURKB, TMEM115, CNNM2, RPS14, AKAP13, VANGL2, PRELID3B, SLX4IP, CORO1C, ZNF254, MT-ND1, SP3, NUF2, TPT1, AF241726.1, XBP1, MCUB, ID4, PDPR, PHLPP1,
MET, PSTPIP2, TCEA1, MBD5, RCC1, TTC7B, CCT8, PKMYT1, TMEM107, DOCK7, SND1, DZANK1, HOXB3, PRMT2IP, POMK, SEC14L1, STRN4, SFRP1, NIN, HOXB7, AC068831.6, CDK17, CCNI, ARHGEF7, FN1,
XKR6, WDR4, AL121594.1, PHYKPL, AP001781.2, UBE2H, CSNK2A3, DHTKD1, RNASE11, DCUN1D2, ZNF195, PCMTD2, MAN1A1, KPNA3, BMPR1B, ULBP1, RPRD1B, STOX2, GLUL, EXOC4, ZNF664, AP2B1, ZNF81, ENO1, RACGAP1,
TTC17, LARP1, ELF2, RAPGEF5, AP3S2, TRIP13, CAPN2, CYP4X1, APRT, RNF26, PLEKHM3, SCLT1, AC022414.1, MT-ND4, APP, PRKD1, KCTD12, HNRNPM, DNM2, SLC25A3, PREP, RPSA, SOX4, TXNL1, REV1,
RPL21, SMC1A, EXOSC6, CDC27, SFXN1, AAMDC, TMCO4, FBXO31, AADAT, ZFX, EML6, GAK, ZFP90, TPK1, DYNC2H1, ERBIN, SLX9, TNPO2, ATP9A, LARP4, SRSF5, ITPR3, TRIQK, H2BC12, PABIR2,
KYAT1, RPL36, PUM3, HSP90AB1, NKAIN2, LAPTM4A, NRXN3, AKAP11, VGLL4, PPP5C, STRIP1, HSPA4L, TBCD, ASH1L, DUSP28, HSP90AA1, EPB41L2, PRC1, SLC45A4, WDR74, TUT4, BUD31, AL365205.1, GRID1, POLG,
FNDC3A, ZBTB44, PVR, SLC7A11, NPHP3-ACAD11, ISG15, PARG, KXD1, PCID2, AIM2
